Organism: Homo sapiens
Source: Harmonizome dataset GO Biological Process Annotations 2023
Set type: biological process
Association: gene-biological process associations from curated gene annotations
Measurement: association by literature curation

Genes (22):
SIRT1 VSTM2A IL6 APOB PPARG LCP1 ITGB3 PLA2G10 ALKBH7 HILPDA ITGAV IKBKE FTO TNF PTPN2 C3 ZC3H12A CRP PLIN5 NFKBIA FBXW7 NFKB1

Set: regulation of lipid storage
Any process that modulates the rate, frequency or extent of lipid storage. Lipid storage is the accumulation and maintenance in cells or tissues of lipids, compounds soluble in organic solvents but insoluble or sparingly soluble in aqueous solvents. Lipid reserves can be accumulated during early developmental stages for mobilization and utilization at later stages of development. (Gene Ontology, GO_0010883)
Link: http://amigo.geneontology.org/amigo/term/GO_0010883
